Organism: Bos taurus
Source: Gene Ontology annotations
Aspect: biological process
Evidence codes: IEA electronic annotation; ISS sequence or structural similarity

Genes annotated directly (1):
- ADGRL3 (adhesion G protein-coupled receptor L3): involved in, ISS; IEA

Genes annotated directly: involved in, IEA (4):
ADGRG1 ARHGEF1 ARHGEF12 GNA12

GO term: Rho-activating G protein-coupled receptor signaling pathway
A G protein-coupled receptor signaling pathway in which the signal is transmitted via the activation of Rho activity. Rho is a family of small (~21 kDa) signaling G proteins that include RhoA, Cdc42, and Rac1.
Identifier: GO:0160221
Parent terms: is a G protein-coupled receptor signaling pathway
